Disease: autoimmune polyendocrine syndrome type 1
Species: Mus musculus
Database: Alliance of Genome Resources disease annotations
Description: An autoimmune polyendocrine syndrome that is inherited in an autosomal recessive fashion, which is characterized by abnormal functioning of the immune system that causes auto-reactivity against endocrine organs.
Identifier: DOID:0050167
Synonyms: APS1; APS I; APS type 1; autoimmune polyendocrine syndrome type I, with or without reversible metaphyseal dysplasia; autoimmune polyendocrinopathy-candidiasis-ectodermal dystrophy; autoimmune polyendocrinopathy syndrome type 1
Parent terms: is a autoimmune polyendocrine syndrome
Evidence codes: IEA electronic annotation; TAS traceable author statement

Associated genes (3):
- Aire (autoimmune regulator): implicated, TAS (Aire<tm1.1Doi>) PMID:16172259; TAS (Aire<tm1Pltn>) PMID:11854172; TAS (Aire<tm1.1Doi>) PMID:12376594; 1 more | implicated via orthology, IEA based on AIRE (Hsa)
- Gh (growth hormone): implicated via orthology, IEA based on GH1 (Hsa)
- Ghrh (growth hormone releasing hormone): implicated via orthology, IEA based on GHRH (Hsa)
